Organism: Homo sapiens
Source: Harmonizome dataset HMDB Metabolites of Enzymes
Set type: metabolite
Association: protein-metabolite associations by manual literature curation
Measurement: association by literature curation

Genes (77):
- LCAT (lecithin-cholesterol acyltransferase)
- PITPNB (phosphatidylinositol transfer protein beta)
- LYPLA1 (lysophospholipase 1)
- ATP8B4 (ATPase phospholipid transporting 8B4 (putative))
- PLA2G2C (phospholipase A2 group IIC)
- PEMT (phosphatidylethanolamine N-methyltransferase)
- PLA2G6 (phospholipase A2 group VI)
- PLA2G5 (phospholipase A2 group V)
- ARFGAP1 (ARF GTPase activating protein 1)
- PLTP (phospholipid transfer protein)
- LPCAT1 (lysophosphatidylcholine acyltransferase 1)
- PLA2G4C (phospholipase A2 group IVC)
- PLA2G1B (phospholipase A2 group IB)
- BDH1 (3-hydroxybutyrate dehydrogenase 1)
- PLA2G12A (phospholipase A2 group XIIA)
- PLD4 (phospholipase D family member 4)
- PLA2G4F (phospholipase A2 group IVF)
- CEPT1 (choline/ethanolamine phosphotransferase 1)
- PLSCR4 (phospholipid scramblase 4)
- PLD3 (phospholipase D family member 3)
- PITPNM1 (phosphatidylinositol transfer protein membrane associated 1)
- LPCAT2 (lysophosphatidylcholine acyltransferase 2)
- ATP8B1 (ATPase phospholipid transporting 8B1)
- PLA2G15 (phospholipase A2 group XV)
- PITPNM2 (phosphatidylinositol transfer protein membrane associated 2)
- ATP11C (ATPase phospholipid transporting 11C (ATP11C blood group))
- ATP8A2 (ATPase phospholipid transporting 8A2)
- PCYT1A (phosphate cytidylyltransferase 1A, choline)
- ATP9A (ATPase phospholipid transporting 9A)
- CLC (Charcot-Leyden crystal galectin)
- ABCB4 (ATP binding cassette subfamily B member 4)
- PLB1 (phospholipase B1)
- PLSCR3 (phospholipid scramblase 3)
- PLA2G10 (phospholipase A2 group X)
- PLA2G4A (phospholipase A2 group IVA)
- PLCD3 (phospholipase C delta 3)
- PEBP1 (phosphatidylethanolamine binding protein 1)
- PLD2 (phospholipase D2)
- PITPNM3 (PITPNM family member 3)
- ATP10B (ATPase phospholipid transporting 10B (putative))
- ATP11A (ATPase phospholipid transporting 11A)
- PLA2G4B (phospholipase A2 group IVB)
- PTDSS1 (phosphatidylserine synthase 1)
- PLA2G3 (phospholipase A2 group III)
- PLSCR1 (phospholipid scramblase 1)
- SCGB1A1 (secretoglobin family 1A member 1)
- CHKA (choline kinase alpha)
- PITPNA (phosphatidylinositol transfer protein alpha)
- PLSCR5 (phospholipid scramblase family member 5)
- PLD6 (phospholipase D family member 6)
- PLA2G2F (phospholipase A2 group IIF)
- PNPLA6 (patatin like domain 6, lysophospholipase)
- ATP10A (ATPase phospholipid transporting 10A (putative))
- PLSCR2 (phospholipid scramblase 2)
- ATP11B (ATPase phospholipid transporting 11B (putative))
- ATP8B2 (ATPase phospholipid transporting 8B2)
- PLA2G2E (phospholipase A2 group IIE)
- PLA2G4E (phospholipase A2 group IVE)
- CHPT1 (choline phosphotransferase 1)
- PEBP4 (phosphatidylethanolamine binding protein 4)
- SGMS2 (sphingomyelin synthase 2)
- PLA2G2A (phospholipase A2 group IIA)
- PLD1 (phospholipase D1)
- MOGAT2 (monoacylglycerol O-acyltransferase 2)
- LYPLA2 (lysophospholipase 2)
- PLA2G2D (phospholipase A2 group IID)
- PCTP (phosphatidylcholine transfer protein)
- LRAT (lecithin retinol acyltransferase)
- SGMS1 (sphingomyelin synthase 1)
- PLA2G12B (phospholipase A2 group XIIB)
- ATP8B3 (ATPase phospholipid transporting 8B3)
- PLA2G4D (phospholipase A2 group IVD)
- APOA5 (apolipoprotein A5)
- PCYT1B (phosphate cytidylyltransferase 1B, choline)
- LPCAT3 (lysophosphatidylcholine acyltransferase 3)
- ATP8A1 (ATPase phospholipid transporting 8A1)
- ATP10D (ATPase phospholipid transporting 10D (putative))

Set: PC(18:3(9Z,12Z,15Z)/18:2(9Z,12Z))
Link: http://www.hmdb.ca/metabolites/HMDB08204
